Gene set: Isolated Dandy-Walker malformation ORPHA:217
Species: Homo sapiens
Database: Enrichr library Orphanet Augmented 2021
Set type: genes associated with a disease
Resource: http://www.orphadata.org/

Genes (101):
POSTN ADAMTS1 EMILIN1 HTRA1 FAT4 CDH2 CCN2 C1QTNF5 LDB2 LAMC1 BNC2 LAMA4 OLFML2B NID1 PLPP3 NID2 DKK3 ADGRA2 TWIST2 EFEMP2 SMO HEG1 CXCL12 ADAMTS5 DAB2
ADAMTS2 ADAMTS12 AGTR1 THBS2 MOXD1 PDGFRB FNDC1 LRP1 ADGRL2 SYDE1 IGFBP7 COL6A2 CDH11 SASH1 RAMP2 FSTL1 LHFPL6 LRCH2 LAMA2 FBN1 PCDH18 FBXL7 VCAN DLC1 CALD1
COL4A1 IGF2 GNG11 CNRIP1 SERPING1 TEK MSRB3 GJA1 NRP2 MEDAG DDR2 EDNRA ADGRL4 COL1A2 COL6A1 PXDC1 DPYSL3 DACT1 PRKG1 DCHS1 EDNRB SDC2 MYL9 TIMP3 SRPX
COL5A2 ANGPTL2 TM6SF2 TMEM47 SFRP1 SMARCA1 SPARC COL4A2 FBN2 PDGFRA CNN3 HTRA3 FN1 MMP2 PRRX1 TGFB1I1 MMP14 OLFML3 DZIP1 COL14A1 LUM BGN PDGFC ARHGEF40 COL3A1
EVC
